MIEN1 (Homo sapiens): relations recorded in MSigDB transcription factor motif sets

MIEN1 has its expression controlled by E4F1; ELK1; MYC; TCF3.